Organism: Mus musculus
Source: Mouse Genome Informatics, Mammalian Phenotype annotations of single-gene genotypes

Genes whose perturbation gives this phenotype (8):
- Clmp (CXADR-like membrane protein): Clmp<tm1.1Fgr>/Clmp<tm1.1Fgr> PMID:29361518
- Gucy1b1 (guanylate cyclase 1, soluble, beta 1): Gucy1b1<tm1.1Frb>/Gucy1b1<tm1.1Frb> PMID:17452643
- Kit (Kit proto-oncogene receptor tyrosine kinase): Kit<tm2Bsm>/Kit<+> PMID:12754375
- Lmna (lamin A): Lmna<tm11Lgf>/Lmna<+> PMID:25652409
- Mlxipl (MLX interacting protein-like): Mlxipl<tm1Kuy>/Mlxipl<tm1Kuy> PMID:29669261
- Slc5a1 (solute carrier family 5 (sodium/glucose cotransporter), member 1): Slc5a1<Gt(OST315271)Lex>/Slc5a1<Gt(OST315271)Lex> PMID:23149623
- Slc9a3 (solute carrier family 9 (sodium/hydrogen exchanger), member 3): Slc9a3<tm1Ges>/Slc9a3<tm1Ges> PMID:9662405
- Tlx2 (T cell leukemia, homeobox 2): Tlx2<tm1Sjk>/Tlx2<tm1Sjk> PMID:9176491; Tlx2<tm1.1(cre)Rpk>/Tlx2<tm1.1(cre)Rpk> PMID:15803212

Phenotype: distended cecum
an expansion in the volume of the large sac at the ileum and large intestine junction, as by stretching or distention
Identifier: MP:0009480
Synonyms: dilated caecum; dilated cecum; swollen caecum; swollen cecum
Parent terms: is a abnormal cecum morphology; is a dilated large intestine
